# PMC9181267-mmc3.xls-FILTERED OLD-INFvsYOUNG-INF LUN-orthofinder Human Gene Names TOPORS

Organism: Homo sapiens
Source: Enrichr library Rummagene transcription factors
Set type: gene sets mined from supplementary tables of open-access papers
Resource: https://rummagene.com/

Genes (1249):
RET, UCHL1, GRAPL, CLEC3B, MAP3K19, PYGB, ROMO1, AP3B2, RAB11A, CLDN15, PZP, ADAMTS1, CD44, HES1, S100A5, BPIFB4, GALNT6, HAPLN2, GMIP, P3H4, TRIM9, DPY30, PCBP3, GPIHBP1, KIRREL3,
NAP1L2, TIMM17B, LCK, COPS9, CTSE, CNTNAP2, SYNE1, DISP2, TMEM100, SYN2, FAM219A, CLCN2, EEF1G, GALNT16, AREG, CH25H, PIN1, GIMAP4, SLITRK1, SYT1, GRM2, GAD2, ILDR2, ASB11, SMAD6,
G0S2, MICAL2, AHCYL2, GRM7, GRIA1, ALAS1, PAQR8, GRIK4, MAP3K14, LRRC36, GRIPAP1, MOGAT2, MAPK8IP3, AQP5, RPL9, SCML4, ACSBG1, ODAD1, USP11, CXCL17, TSPAN1, COPE, SCAMP5, DNAH17, SOCS3,
JPH4, CFAP44, RBM24, CTNNA2, ALPL, ACADL, PPP1R15A, PLS3, KCNK9, SYPL1, CDKL4, GAP43, TEKT2, ANKS1B, MMD2, STXBP1, FKBP10, NREP, LRRN4, EFNB1, UNC119, CFAP65, APBB3, HAPLN4, ELAPOR2,
DPYSL2, BCO2, FAIM2, RAB39B, FLYWCH1, WDFY4, SOD1, RHOB, CCDC136, TNPO2, SEC13, ZNF750, LBP, NUP210, TUBB4A, SRPK1, RMDN2, CYP2F1, SLC38A3, COG3, ZG16, TTC12, SSH1, SLC12A1, SUSD4,
MRPL14, MBOAT2, CHST15, RIMBP2, PIERCE2, UBE2QL1, SALL1, ACOD1, WDR93, CHCHD5, CFAP77, RAB33A, QPCT, EPHA3, SPOCK3, EEF1A2, DNAH5, CD4, KCNJ16, CPNE9, ARPP19, SPATA17, BRSK2, IRX3, MYCLP1,
EDIL3, CAPSL, ERMN, FLNB, CDC42, CYP2F2P, TMEM232, PLPPR4, APOA4, FLT1, CPNE7, KMT2C, NANS, PACRG, EMC1, MMP15, IGFBP3, CYP46A1, STX1B, PGM5, SNAI1, ALDH3B1, DPP10, VPS29, MIMS2,
WHRN, ASPNAT, KCNMA1, AK7, KLK1, APOA1, MRPL9, WTAP, ITIH4, PCSK1N, RASL10B, GET4, ADAMTSL5, SBDS, LRRC9, NDUFS6, SRGAP3, SVOP, BPIFA1, GLDC, GFRA3, SLC6A17, GPR101, SPON2, FOSB,
CCN1, TH, CFAP221, TFG, GOLGA7B, ANKRD66, SV2A, CBLIF, NOG, PHYHIP, TNNT1, SPRY1, ATOH8, PCDHAC2, PARM1, OGDHL, AQP2, GNAI2, MICALL1, MPZ, RUNDC3A, ACTR3B, KCNJ10, ATP2B2, DYNLRB2,
CADPS, LAMP5, AAK1, SLC32A1, MT-ND5, CD55, HERPUD1, LRFN4, CDHR3, CD3E, NTSR2, SHMT2, TOMM7, SLC30A3, CST3, AVPR1B, DNAI3, ADIPOQ, LMNA, JUN, PCDH10, ANXA3, DRD2, GNB5, TRAF3IP3,
TSNAXIP1, SOX8, BAP1, MATN2, SPTLC3, CA12, MPC2, PRKAR1B, ELP2, LRP10, DYNLT4, TRIM35, SRGAP2, C1QTNF2, ELMOD1, TCAP, ZFP36, FMNL1, RPS14, IVNS1ABP, MRPL52, ARL2BP, IGFBP6, SYNGR2, MINK1,
DACT1, RAC2, SPAG6, TMPPE, QARS1, MED21, CNNM1, GABRD, CNTN1, ELAVL2, MYCBP, GJC2, HSPB1, NDUFC1, MFNG, BRINP2, MRPL53, IP6K2, HMCN2, FSTL1, IL21R, SLC4A10, PFKP, PIM3, DUSP6,
CRMP1, CFAP100, SV2B, CKMT2, TCEAL8, MINAR2, ELOVL7, VASH1, TAGLN3, RASGRP1, CHMP5, GIPC1, CACNG4, CRLF1, ZBTB7B, AGTR1, ELOVL5, IDH3A, PTN, TTC9B, BPIFB1, NME5, HACL1, CETN2, PAK5,
TM6SF2, ABAT, GRID1, THY1, TRPM3, SNAI2, CA11, FABP1, PCNX2, KCNK2, FOXP4, MAPK8IP2, B3GALT2, CD7, YPEL4, OST4, APOA2, DAD1, IFT88, ECT2L, TSPO, RAB3A, SYNPR, GAD1, GAPDH,
CLSTN1, PLK3, CCN2, CARMIL2, GOLPH3, ARHGAP30, SLC4A8, SH3BP5, SPOCK1, FSTL4, PI16, VIPR1, EFR3A, KIFC2, LOX, PPP2R2C, CXCL13, CAMK2B, GADD45A, AHI1, PPP6R2, ELN, MPV17L2, RPS3A, ACHE,
TMEM38A, IL16, PHLDA1, OPRL1, CD177, DPT, P2RY2, SMIM8, GPR162, MLC1, PPDPF, RERE, LRRTM1, LEF1, C1QTNF6, ANKRD29, SHC3, CHGB, COL4A5, UBE2B, GPR17, HYAL2, TUBB4B, ID2, MED11,
GNAI1, CCDC39, TLE2, SMARCA4, MTUS2, PNMA8B, PTGS1, NPNT, CAMLG, FBXO41, IGSF1, ADGRB1, TBX18, CDC42EP3, ESYT1, NDUFA2, CPLX1, DLGAP3, MYCL, DUSP26, GIMAP7, LMTK1, CASKIN1, PPP1R36, CLIP3,
PDLIM3, IRX5, ELOVL4, PELO, DIRAS2, KCNIP2, ARL6IP1, COMMD6, SERPINE1, MTUS1, HEPACAM, TMEM35A, SHANK2, PIM2, EVPL, ATP5PB, KCNC1, CADM3, NID1, UBE2A, AKAP14, STEAP4, CINP, S100B, MT-ND1,
EMID1, TMEM132C, SPTB, PPP1R9B, WDR86, SFRP2, STAC2, DLG4, MAPK4, DRC3, TST, GRIA3, CAVIN3, TTBK1, RAPGEFL1, STMN2, AGAP2, SELENOF, NT5DC2, TBC1D19, MYADM, DNAJB13, GABRG2, SYN1, GCNT4,
RELN, SGCE, PRKCH, NOTUM, FKBP5, TMED2, PRRC2B, CEND1, RGS1, GRID2IP, SYT5, OLFM1, TMX4, CCDC81, FMO2, MGAT3, ADGRL3, CBLL2, AADACL4, ATP5PF, IFT122, SULT4A1, SYT9, DCXR, IDNK,
VIT, PLD5, C4BPA, KLF6, DDN, DNAJC5, RPL3, ITK, TMEM86A, NOL4, MRC2, CITED2, TBC1D10C, ELFN2, S1PR1, MNS1, DNAH3, PLK5, ARMCX4, MFAP4, RTF1, ITIH3, ZFYVE28, SERPINA3, CSPG5,
DNAH12, RSPH4A, BICDL2, MAP1LC3A, PTPDC1, PDE4DIP, SNPH, MOGAT1, TSPYL2, TMEM243, ECM2, RNF125, DRC11, TTC21A, ACTL6B, INPP5J, NOS2, MC5R, DLK1, H3-3A, TAC1, ADCYAP1R1, ADGRB3, BICD2, DBN1,
MT-ND2, FAM81B, DNAH9, MTLN, INF2, TSPAN32, EWSR1, ERRFI1, H3-5, PPP1R14C, CTSF, CYP4V2, CACNG5, PHF24, RAP1B, ADORA1, AGR2, YPEL3, FADS6, SUGCT, PLCB2, PPFIA2, SLC7A5, GNG3, ARRDC3,
SNCAIP, SRF, ADGB, SEC61B, SLC6A15, DNAH1, TJAP1, NRXN3, SLC6A11, CFAP58, KIF21B, CCDC180, TENT5C, NR4A1, OLAH, LMTK2, LHFPL4, CNKSR2, AK8, SLC1A2, TMEM130, SEMA4F, RHOBTB2, COQ7, LRRC23,
ADARB1, ANKS6, PTPN5, POSTN, FCMR, DOK4, WDFY1, GPX4, RGS2, ALDH1A1, PSCA, PDE7A, GEMIN7, PHACTR3, ACSL5, CDH23, TPRG1L, PALM, SPTBN2, GJB2, B3GNT2, FOXF1, EGR2, MAGEE1, SCRN1,
COL4A1, GPX3, MYO1C, GPR61, COL27A1, DRC7, CEP112, DNASE2, FAM234B, ST8SIA3, PUM1, VWA5B1, TRANK1, UBASH3B, L1CAM, CAMTA1, TBXT, DEGS1, EML5, COX7B, LLGL2, NRSN2, SPAG17, RAB2A, RPL35A,
LY6D, SLC45A1, AKR1B1, PLXNA3, CFAP126, RBIS, FAM216B, TMEM229A, NUDT14, PACSIN1, SEC61A2, MGLL, ENAH, DCAF6, SCGB3A2, KCNA1, CCK, GFAP, ABRAXAS1, KCNA2, AMTN, SLC22A8, HYAL1, PPP1R3C, ERH,
SLC6A13, UBE2D2, FOXA2, NAP1L5, FOXJ1, RGS5, MEIS2, RAVER2, TRIB1, MAL, TUB, MXD3, CLIC3, CA3, DPM2, SKIDA1, GRIN1, VAPB, TUBA8, FAM131B, ENOX1, AKR1D1, SUMO2, BAIAP2L1, MIGA1,
ADAM17, PRMT1, PNISR, ALB, COL7A1, PET100, GNG13, ADAM23, IGFBP5, CLIP4, PARD3B, PCP4, ANKRD1, MTTP, STMN3, APOLD1, DOCK10, CTSG, NPPA, ENO1, UPK1B, MAP1A, EEF1A1, URM1, FMNL2,
REG4, MIF4GD, GABRA3, MAST1, NFKBIA, TAFA5, SNU13, MT-ATP6, ELAVL4, PAX6, CAMKV, FAM171B, MAP2, ELAVL3, SLCO2A1, TAPT1, SRXN1, HAP1, MYB, AVPI1, CFAP69, CD5L, GPX1, CHDH, FOXN3,
EFHC1, CHIC2, PIGF, DRP2, GDF10, SNAP91, HNRNPA2B1, PSPH, FNDC5, COL9A2, NDRG4, ARSB, PLOD1, MPND, PPIL6, SEZ6, FBXO6, STOML3, LRRC55, RPS24, LMO1, FABP5P3, TMEM240, RNF182, RHBDF1,
MOBP, CD3G, FBLN5, RAPGEF3, CALY, NSG1, POLR2L, ELAPOR1, EFHD1, MT-CO2, DAZAP1, MYBBP1A, FAM162B, TUBB2A, CYFIP2, CFAP251, VWA5B2, MCF2L, TENM2, POGLUT2, SCG2, NALCN, GPR37, PDZD4, BLVRB,
SYT11, LDB2, PNN, EEF1A1P5, SPATA25, SUSD6, TBX21, PELI2, TBX2, LRFN5, CFAP70, SLC6A7, RASAL3, FERMT2, SRRM3, ANKRD34C, PPIC, E2F6, WNT2, DUSP1, SPCS1, COL16A1, DNALI1, TLCD3B, DNAJC6,
CFAP263, SERPINC1, POU2AF1, MAPK11, HACD1, TEKT5, ODAD3, CD2, FBXL16, PEG3, CLVS2, LUZP2, TEK, SPHKAP, B3GNT4, SAT1, GRM3, RGS22, TOM1L2, MT-ND4L, HSD17B4, MPO, DGKA, NRIP3, COL1A2,
CCR7, TMEM50A, SYP, NRN1, CTNND2, SPI1, DNAH6, CSRP3, RRAGD, RPL13, RGS7, ALDOC, GLRX5, RSL24D1, CNNM2, TMEM273, IMPDH1, PLA2G4E, FKBP3, RAB37, MT3, CPZ, HNRNPA3, XPNPEP2, AHCY,
EIF2S2, LOXHD1, RPLP0, FGD3, NEU3, P3H1, MMP7, PAK1, EMCN, FAR2, CACNG3, GNGT2, ECHDC1, IRF2BP2, NDUFB6, B3GAT1, ANKRD34A, DPH3P1, TMEM64, SCGN, TMEM106C, VAT1L, PLTP, ZMYND10, ENKUR,
VPS37B, MPPED1, FABP5, FAM163B, CCDC78, CD3D, GTF2A2, ID1, ASPH, ANK3, SMIM1, MT-CO1, KIF1A, SEMA4G, LRRN1, PIGM, AMIGO1, DNAI7, SMARCAD1, NCDN, ATP2C2, PREPL, PRSS8, RAPGEF4, CNTN2,
FBP1, JUNB, ZNF483, CACNG7, PRDM4, ANKRD65, GPRC5B, SEZ6L2, SGK1, TXN, GRAP, RAP1BL, CFAP57, SPCS3, ATCAY, POLR2K, MT-ATP8, SHANK1, NCAN, PRKCQ, NEURL2, GABRA5, SPAG8, YIPF4, PON1,
VIL1, EBP, HERPUD2, FABP7, LGALS3, GPAM, ACTC1, GPM6A, VWA3A, SLC4A4, CBLL1, ARF4, RAD23B, ZNF804A, KCNAB2, IMPA1, GRIK2, RASSF2, PTPRZ1, P3H3, JAKMIP3, KLF2, ESPN, BEX4, MED30,
OBSL1, UMOD, IKBKE, STPG1, ENTPD4, COL15A1, SMIM24, TRAF4, AMPD3, SPOCK2, PLVAP, EZH1, TSSC4, LRRC8A, ANP32E, KCNH1, GPER1, PCDH7, PI4KA, GOT1, PGR, ARG2, CPE, OLFML2B, FOS,
SH3GL2, APC2, SCN2B, SPTAN1, WTIP, DNAH11, LPIN1, NELL2, CFAP61, CHRNB2, FHAD1, HPCAL4, RPL23, PRKCG, ATP1B1, HPX, MTPN, CES2, ERP29, TMEM160, RIPOR2, MFAP2, ATP5F1D, RPH3A, LEPR,
SLITRK2, PSD2, COL3A1, POMP, GALNTL6, CD68, EGLN3, PDLIM7, IGSF21, PKHD1L1, TRIM3, ARHGAP45, MED25, DNAAF11, SCARB1, PLP1, ARPP21, CD27, ARMC3, SUB1, GOLGA4, TSPAN13, ATP5MK, IFI30, SPRY2,
TSPYL4, DYNC1I1, MYT1L, LRP11, RGN, SNAP25, KIF5A, MGRN1, PDZK1P1, OMG, TLE5, EGR1, DPP6, MALSU1, ANGPTL7, JADE2, HPD, RPS28, GLYAT, TUBA4A, NCAM1, CLTB, SLCO1A2, EMC6, TIMP4,
PIK3CD, LOXL1, MT-CYB, SLC1A3, JAG2, FCGRT, PDE1B, COX6A1, JPH3, EPB41, PDZK1, KLK7, MAPK1, ABHD17A, SERPINI1, DNAAF6, RACK1, RNF157, BRI3, MBP, RIMS3, ATP7B, NAPA, NXPE4, ACTA1,
WNT2B, SLIRP, CFAP161, ALDH1A2, TMEM11, CXCR5, POR, AP3S1, MT-ND3, TSPAN6, CFAP43, WFDC1, TMEM259, HK3, RTN4, DYDC2, HPCA, SLC13A3, ZFP36L1, TGDS, DPH3, BICDL1, CCNO, NME9, SEPTIN6,
MROH9, GDF15, RND3, PSMA4, NPY, DAO, FMO5, BST1, NRARP, ARF5, WT1, LUM, IL7R, JAKMIP2, RESP18, DLX1, RAP1GAP2, DYNLT1, PPBP, SKAP2, ATP1A2, STMND1, CPLX2, RPLP0P6, GLRB,
SLC51B, ALDOB, ADAMTS10, KRT13, BBS9, MRPL57, COX5B, SERPINH1, STK32C, CELF3, CDK5R1, WBP1, CNR1, PLAAT1, FMO3, VSTM2L, EPCAM, FZD3, CROCC2, ETNPPL, DLGAP1, COL1A1, SLC6A1, BCAN, IGSF8,
GOT2, DNAJC7, ADGRA1, ARHGEF1, APOB, TTR, CALB1, ECE1, CFAP141, SYNGR1, FGFR1OP2, APLP1, EFCAB6, RHOT1, LTO1, LRP2, ETFRF1, HLX, SLITRK4, ZAP70, CADM2, SRRM2, TGFB3, PCDHGB7, MMP2,
SNCB, LCT, PNPLA3, DNAI1, FREM1, LONRF2, SCG3, MT-CO3, SYT12, DNAI2, TUFT1, SERPIND1, PMEPA1, KCNJ9, TOMM22, WASF1, NLGN3, PIANP, CRB2, NR1D1, RGCC, CUX2, ZBBX, SNCG, RAB11B,
DOCK3, TPST2, LTBP3, CFAP184, RTN1, CRLF3, LAMC1, PSAT1, GRIA2, KCND2, HOXB2, MT-ND4, CYP2J2, SPARC, DCLK1, SLC17A7, EPHB4, CFAP52, BTG2, OLFM4, GPR37L1, INTS5, ENO2, OGT

Study: PMC9181267
